Organism: Mus musculus
Source: PathWhiz, Enrichment Map gene sets
Note: members projected from human orthologs

Genes (20):
- Cyp2c50 (cytochrome P450, family 2, subfamily c, polypeptide 50)
- Cyp2c65 (cytochrome P450, family 2, subfamily c, polypeptide 65)
- Cyp3a16 (cytochrome P450, family 3, subfamily a, polypeptide 16)
- Dnajb11 (DnaJ heat shock protein family (Hsp40) member B11)
- Erp29 (endoplasmic reticulum protein 29)
- Hspa5 (heat shock protein family A (Hsp70) member 5)
- Hyou1 (hypoxia up-regulated 1)
- Pdia2 (protein disulfide isomerase associated 2)
- Pdia4 (protein disulfide isomerase associated 4)
- Pdia6 (protein disulfide isomerase associated 6)
- Ppib (peptidylprolyl isomerase B)
- Ptgs1 (prostaglandin-endoperoxide synthase 1)
- Ptgs2 (prostaglandin-endoperoxide synthase 2)
- Sdf2l1 (stromal cell-derived factor 2-like 1)
- Slc22a6 (solute carrier family 22 (organic anion transporter), member 6)
- Slc22a8 (solute carrier family 22 (organic anion transporter), member 8)
- Ugt1a1 (UDP glucuronosyltransferase 1 family, polypeptide A1)
- Ugt1a2 (UDP glucuronosyltransferase 1 family, polypeptide A2)
- Ugt1a9 (UDP glucuronosyltransferase 1 family, polypeptide A9)
- Ugt2b1 (UDP glucuronosyltransferase 2 family, polypeptide B1)

Pathway: Ibuprofen Metabolism Pathway
Identifier: PW000566
